Transcription factor: ZNF761 (zinc finger protein 761)
Species: Homo sapiens
Database: ChEA3 tissue library, muscle
Content: genes co-expressed with the factor in samples of this tissue

Co-expressed genes (300):
UBXN8 ZNF550 SCAMP1 SRP54-AS1 AC092835.2 CSNK1G1 ZNF267 CASP8AP2 AC108938.5 RP11-1223D19.1 ZNF969P LRRC74BNL ALPP PDXDC2P RP11-55J15.2 DCP1A ZNF718 ATE1OSP PKD1L3 CEP164P1 BMS1P4 CD99P1 SMURF2P1 RP11-403I13.4 BMS1P7
MGAM2 ZNF322 CTD-2313N18.7 ENPP7P4 GOLGA8M RPS21P4 CTD-2666L21.1 DEFB109B AC093642.5 RP11-77K12.5 RP11-145E5.5 NME2P1 RP11-353N4.5 DEFB131A RP11-407P15.1 ZFP90 SUGT1P3 PGA4 RP11-848G14.2 TINCR CTD-2547E10.6 RP11-529I21.2 PRIM2 RP13-644M16.4 PDZK1P1
SHQ1 RP5-937E21.8 RP11-697N18.3 TCL1B C3orf85 PSPC1P1 RP4-614O4.11 KLRA1P AC005779.2 ANKRD62P1 RP11-303G3.6 AC004381.8 XX-FW81066F1.2 TMEM247 IMPA1P1 AC007389.1 LMAN1L ENPP7P3 AC009120.3 HSD3B1 REG3A CEACAM20 AC025263.3 GS1-600G8.4 FAM25BP
GIMD1 RP11-536P16.4 OR7E101P RPL23AP53 AC000095.12 RNASE2 RP11-322N21.2 EXO5 SAA2-SAA4 C11orf97 CPLX3 CCDC196 YTHDF3 OOSP1 RP11-382B18.5 ANTXRLP1 IGHE GLUD1P6 RP11-83J16.3 CYP4F2 PPP1R2P1 RP11-433C9.3 MIPEPP3 RNF186 RP11-343C2.7
PRSS51 RP11-343C2.9 ULK4P2 RP11-23J9.7 RP11-113D6.10 CTD-2285G11.1 PFN1P4 MRPL35P3 CYP4A26P PFN1P3 UOX IFITM4P SNX18P26 SIGLEC22P RP11-508N22.9 RP11-586K12.13 LDHAL6B OR5H5P DEFB109D CLEC20A TMED6 TRIM26BP GRAMD4P2 CSPG4P3Y CHMP4A
MS4A15 ACMSD CSPG4P4Y ATXN3L RP11-1223D19.2 UBE2Q2P16 RNY4P13 NUPR2 RP11-756A22.7 GPAA1P2 PPP1R2P6 RP3-465N24.5 CTC-479C5.6 PARP4P3 FAM25A RAB40AL NR2E3 CYP2G1P NBPF5P GJB4 AC144568.4 PRSS2 AC003958.1 KRT41P UBE2Q2P6
RP11-741G21.1 RP11-453E17.3 WHR1B RP11-686G8.1 SEPTIN14P19 RP11-402G3.5 AC090958.5 FAM91A3P RP11-84A14.6 CSPG4P5 ZBTB45P1 SNX18P2 RP11-495P10.10 RP11-73B2.6 RP11-15B24.3 FUT4 H3P4 RP11-844P9.2 ZBTB32 ANTXRL HCG22 RP11-157L3.6 C3orf86P RP11-294C11.9 RNASE7
PPP1R2P2 RP11-403I13.9 RP11-885B4.2 RP11-295P9.13 PGBD4P3 SPTLC1P1 RP11-69H7.2 KRTAP5-2 RP11-192N10.2 SPINK7 RRN3P2 AC090774.2 MICE GS1-259H13.13 FCGR1A CCDC197 OR4A40P GPR79P OR4N2 ERVK3-1 RNF2P1 RP11-369J21.13 AL365273.1 RNASE3 CHST4
TAOK1 TDH DUXAP8 OR5BK1P ABCB1 DEFB109A HMGN2P27 REP15 SRD5A2 ZNF512 HSFY2 RP11-206L10.8 RP11-141C7.5 AC243587.1 HMGN2P5 DNAAF4 RP11-131M6.1 XXBAC-BPG32J3.20 CALHM6 OR52V1P PGA5 LINC00431 KRT18P12 FAM187B2P RP11-763B22.3
ALPI CTC-295J13.3 OR2A1 USP3 DPPA2P4 ACSM4 UGT2B7 RP11-553K23.2 RP11-119D9.4 RP11-262H14.11 NKAPP1 VPS11 ZC3H10 ESRRAP2 RP11-440I14.4 TEX21P LA16C-306E5.2 RP11-368J21.3 RIOX1 RP11-6B6.3 MUC22 LMO7DN SFTA2 OR5BT1P RP11-15H20.8
RP11-403P17.5 SIGLEC6 RP11-727A23.1 PLGLB2 RP11-497H16.7 RP11-1221G12.2 TRPV6 HMGN2P20 AGAP13P CYP2G2P GJA9 RP11-402G3.3 BMS1 LINC03124 MOXD2P TMEM238L STRIP1 RP11-294C11.11 RP11-475I24.9 RP11-177B4.1 RP11-166N6.3 SEPTIN7P6 MT1X FAM74A3 RP11-605P22.1
RP11-474N8.9 LINC00674 TRGV3 AP005242.1 NPM1P23 RP11-346J10.2 RPSAP41 HLA-DRB6 RP11-274B21.13 AC016582.2 AC007228.8 KRT23 KIZ SULT1A3 RP11-464D20.2 SIGLEC14 BP-2171C21.2 TPTE2P3 TAS2R12P ZP3RP PSMA2P3 PDE4DIPP4 RP13-33H18.1 DNAJB13 RP11-23J9.6
